N-terminal protein amino acid acetylation (GO:0006474)
Mus musculus, miEAA, GO Annotations indirect mature

microRNAs (6):
mmu-miR-301b-3p, mmu-miR-181a-5p, mmu-miR-362-3p, mmu-miR-329-3p, mmu-miR-19b-3p, mmu-miR-340-5p
